colorectal cancer (part 1 of 2)
Homo sapiens, Rat Genome Database disease ontology annotations

A large intestine cancer that is located in the colon and/or located in the rectum.

Identifier: DOID:9256
Synonyms: colorectal cancers; CRC; malignant colorectal neoplasm; PLA2G2A-RELATED CONDITION; SMAD7-related condition
Parent terms: is a large intestine cancer; is a Colorectal Neoplasms
Child terms with annotated genes: colorectal carcinoma (3252); rectum cancer (22); colon cancer (3311); Oligodontia-Colorectal Cancer Syndrome (2); Colorectal Cancer 10 (12)
Further genes annotated only to more specific terms: 2803
Evidence codes: HDA high-throughput direct assay; HEP high-throughput expression pattern; IAGP association of genotype and phenotype; IDA direct assay; IEP expression pattern; IGI genetic interaction; IMP mutant phenotype; ISO sequence orthology; ISS sequence or structural similarity

Genes annotated directly (521):
- SH2B3: susceptibility, IAGP PMID:26553438
- MIR193B: IEP PMID:29226653
- LOC126806659: IAGP from ClinVar PMID:25741868
- MIR452: HEP PMID:23322774
- LATS2: treatment, IEP PMID:32682784
- MIR130B: HEP PMID:23322774
- TNIK: ameliorates, ISO PMID:27562646 | exacerbates, HEP PMID:26499327
- AUH: IAGP from ClinVar PMID:25741868
- AKT2: IAGP from ClinVar | onset, IEP PMID:11756242; ISO PMID:11756242
- GRIN2A (glutamate ionotropic receptor NMDA type subunit 2A): IDA PMID:17922030 | sexual dimorphism, IAGP PMID:33106877
- FREM1: IAGP from ClinVar PMID:25741868
- MIR18A: HEP PMID:23322774
- RAC1: IEP PMID:17597401 | ameliorates, IMP PMID:29884911 | disease progression, IEP PMID:24833563
- KDM6A: IAGP from ClinVar; IAGP from ClinVar PMID:18414213 | ameliorates, IMP PMID:31139021
- CHRNA7: IAGP from ClinVar; IAGP from ClinVar PMID:22561515
- BRCA1: IAGP from ClinVar; IAGP from ClinVar PMID:25741868 | disease progression, IEP PMID:16533773 | onset, IAGP PMID:20862552
- ERBB4: susceptibility, IAGP PMID:18094435
- ABCA1 (ATP binding cassette subfamily A member 1): IAGP from ClinVar PMID:10525055
- SLC17A5: IAGP from ClinVar PMID:25741868
- GATA1: disease progression, IEP PMID:31069596
- FSD2: IAGP from ClinVar PMID:28492532
- MIR20B (microRNA 20b): HEP PMID:23322774
- TGFB1: IEP PMID:12778073 | disease progression, IEP PMID:15057430
- GUCY2C (guanylate cyclase 2C): IAGP from ClinVar PMID:25741868
- MIR31 (microRNA 31): IEP PMID:23322774; IEP PMID:26173758; IEP PMID:29928882 | disease progression, IEP PMID:28600172; IEP PMID:30396078 | exacerbates, IEP PMID:19242066 | treatment, IMP PMID:32682784
- WASHC5: IAGP from ClinVar; IAGP from ClinVar PMID:25741868
- SLC52A1: IAGP from ClinVar PMID:25741868
- TMPRSS3: IAGP from ClinVar PMID:12920079
- MAP2K2: HEP PMID:28000901
- PIGN: IAGP from ClinVar; IAGP from ClinVar PMID:25741868
- TGFB2 (transforming growth factor beta 2): disease progression, IEP PMID:15057430 | treatment, IDA PMID:19661324
- MCC: IAGP from ClinVar; IAGP from OMIM
- AEN: IAGP from ClinVar PMID:28492532
- ATP13A4: IAGP from ClinVar PMID:25741868
- SLC22A5: IAGP from ClinVar PMID:18673259
- NARS2 (asparaginyl-tRNA synthetase 2, mitochondrial): IAGP from ClinVar PMID:28492532
- TUBGCP4 (tubulin gamma complex component 4): IAGP from ClinVar PMID:28492532
- TCF7L2: IAGP from ClinVar; IAGP PMID:25617745
- ERCC6L: exacerbates, IEP PMID:31289493
- LSS: IAGP from ClinVar PMID:25741868
- ALX4: IDA PMID:17101318; IDA PMID:26918234
- FOSL2: IEP PMID:30114390; IEP PMID:35034245
- HILPDA: IMP PMID:23916472 | disease progression, IEP PMID:23916472
- EP300: IAGP from ClinVar; IAGP from OMIM; IAGP from ClinVar PMID:15706485; 3 more
- CIAO2A: IAGP from ClinVar PMID:28492532
- NFKB1: ISO PMID:25727407
- HMGCS2: IAGP from ClinVar PMID:28492532
- ITPKC: susceptibility, IAGP PMID:33470690
- MIR23A: disease progression, IEP PMID:23758639
- BLM: IAGP from ClinVar; IAGP from ClinVar PMID:25186949; IAGP from ClinVar PMID:25741868
- STRC: IAGP from ClinVar PMID:24033266
- PLA2G2A: IAGP from ClinVar PMID:25741868 | susceptibility, IAGP from OMIM
- FAN1: IAGP from ClinVar PMID:22561515
- CCND2 (cyclin D2): IEP PMID:28933597; IEP PMID:31511084 | severity, IEP PMID:19508551
- TP53 (tumor protein p53): IAGP from ClinVar; IAGP from OMIM; IAGP from ClinVar PMID:10229196; 18 more | treatment, ISO PMID:29546074
- VCL (vinculin): IAGP from ClinVar PMID:17576681; IAGP from ClinVar PMID:24033266
- DDX3X: IEP PMID:31391454 | ameliorates, IMP PMID:31391454 | exacerbates, HEP PMID:28761359; IEP PMID:26892600; IEP PMID:27007150 | treatment, IEP PMID:26087195
- CXCL5: disease progression, IEP PMID:18413816
- MLH1: IAGP PMID:10598809; IAGP from ClinVar PMID:11726306; IAGP from ClinVar PMID:12362047
- SOCS1: disease progression, IDA PMID:27133036
- MAPK9: treatment, IDA PMID:25205654
- DCC: IAGP from ClinVar; IAGP from OMIM; IAGP from ClinVar PMID:25741868
- DAPK2: IAGP from ClinVar PMID:28492532
- TALDO1: IAGP from ClinVar PMID:25741868
- FOXA1 (forkhead box A1): disease progression, IEP PMID:27484093; IEP PMID:31081047
- TXNIP: disease progression, ISO PMID:12553030
- RAB3GAP2: IAGP from ClinVar; IAGP from ClinVar PMID:25741868
- DNAJC21: IAGP from ClinVar; IAGP from ClinVar PMID:25741868
- XRCC1: disease progression, IAGP PMID:27686263 | severity, IAGP PMID:22580644 | susceptibility, IAGP PMID:15800946; IAGP PMID:22524842; IAGP PMID:25227862; 2 more | treatment, IAGP PMID:17009149; IAGP PMID:22549274; IAGP PMID:33765714
- MIR224: IEP PMID:23322774; IEP PMID:25919696
- NDUFS1: IAGP from ClinVar PMID:25741868
- DNAJB11: IAGP from ClinVar PMID:25741868
- CHD4: IDA PMID:28486105 | exacerbates, IEP PMID:29467924
- NOTCH1: IAGP from ClinVar PMID:15472075
- LRP1B: exacerbates, IAGP PMID:31693169; IAGP PMID:33836681
- DIAPH1: IAGP from ClinVar PMID:24033266
- PIGT: IAGP from ClinVar PMID:25741868
- SERPINA1: IAGP from ClinVar PMID:10194472; IEP PMID:24886427
- PLEKHO2: IAGP from ClinVar PMID:28492532
- MIR106A: HEP PMID:23322774
- ATF7: disease progression, IEP PMID:26148593
- GRHL2: IAGP from ClinVar PMID:24033266
- C2CD3 (C2 domain containing 3 centriole elongation regulator): IAGP from ClinVar PMID:25741868
- MIR27B: HEP PMID:23322774
- XRCC2: IAGP from ClinVar PMID:26467025
- WDR72: IAGP from ClinVar PMID:28492532
- ADAM10: severity, IEP PMID:31565100
- COL7A1: IAGP from ClinVar PMID:25741868; IAGP from ClinVar PMID:28492532
- SMARCAL1: IAGP from ClinVar PMID:25741868
- PRDX2: disease progression, IEP PMID:23393224
- BRAF (B-Raf proto-oncogene, serine/threonine kinase): IAGP from ClinVar; IAGP from OMIM; IAGP from ClinVar PMID:16439621; 5 more
- SYNE1: IAGP from ClinVar; IAGP from ClinVar PMID:25401298
- ERCC2 (ERCC excision repair 2, TFIIH core complex helicase subunit): IAGP from ClinVar PMID:25741868; IEP PMID:16951227
- XIAP: IEP PMID:27827395
- HDAC7: IEP PMID:23724067
- TNS2: IAGP from ClinVar; IAGP from ClinVar PMID:28492532
- KDR: treatment, IAGP PMID:22182247
- HDAC1 (histone deacetylase 1): IAGP from ClinVar; IEP PMID:23724067
- ERCC1: IAGP PMID:29151331; IEP PMID:16951227 | sexual dimorphism, IAGP PMID:29516665
- AKT1 (AKT serine/threonine kinase 1): IAGP from OMIM; IAGP from ClinVar PMID:17576681; IAGP from ClinVar PMID:17611497; 1 more | ameliorates, IEP PMID:30789971 | disease progression, IDA PMID:21425139 | susceptibility, IAGP PMID:17611497
- SLCO1B3: disease progression, HEP PMID:21677819
- PLCG1: IEP PMID:8275435
- DYSF: IAGP from ClinVar PMID:25741868
- ITCH: IAGP from ClinVar; IAGP from ClinVar PMID:25741868
- MAP3K8: disease progression, IEP PMID:23322277; IEP PMID:29763718
- BARHL2: severity, IEP PMID:27453340
- TNFSF9: IEP PMID:16596186
- WNK4: IAGP from ClinVar PMID:25741868
- CASP9: IAGP PMID:21538054
- WDR35: IAGP from ClinVar PMID:25741868
- ABCB6: IAGP from ClinVar PMID:25741868
- MIR155: IEP PMID:28418858 | disease progression, IEP PMID:27856635; IEP PMID:29361687
- LCTL: IAGP from ClinVar PMID:28492532
- PIK3R1: IAGP from ClinVar PMID:22351933; IEP PMID:21978709
- TAF1: IAGP from ClinVar PMID:25741868
- IKBKG: ISO PMID:28502111
- BRIP1: IAGP from ClinVar PMID:16116423 | severity, IEP PMID:22526901 | susceptibility, IAGP PMID:27165003
- ERCC3: IEP PMID:16951227
- ALDH7A1: IAGP from ClinVar PMID:25741868
- GREM1: IAGP from ClinVar PMID:22561515; IAGP from ClinVar PMID:28492532
- MIR98: IEP PMID:23322774
- DDR2: disease progression, IDA PMID:28476831
- LRRC57: IAGP from ClinVar PMID:28492532
- TSC2: IAGP from ClinVar PMID:21309039; IAGP from ClinVar PMID:24033266; IAGP from ClinVar PMID:25741868
- PTPRR: HDA PMID:23096495
- POR: IAGP from ClinVar PMID:28492532
- HDAC3: IAGP from ClinVar; IEP PMID:23724067
- TSPAN3: IAGP from ClinVar PMID:28492532
- GSTM1: IAGP PMID:10445390; IAGP PMID:26406947 | disease progression, IAGP PMID:27893202
- SLC7A5: severity, IEP PMID:29344181
- LDLR: IAGP from ClinVar PMID:20145306
- ERCC6: IAGP PMID:29151331; IEP PMID:16951227 | susceptibility, IAGP PMID:17119055
- MIR193A: HEP PMID:23322774 | disease progression, IEP PMID:23758639 | treatment, IEP PMID:34299137
- MUTYH: IAGP from ClinVar; IAGP from ClinVar PMID:15890374
- XPO5: susceptibility, IAGP PMID:26147304
- MYD88: ameliorates, ISO PMID:30221070 | disease progression, IEP PMID:24887488 | severity, IAGP PMID:24154872; IEP PMID:20145615
- ZFYVE27 (zinc finger FYVE-type containing 27): IAGP from ClinVar PMID:16826525
- CTRC: IAGP from ClinVar PMID:25741868
- MIR142: HEP PMID:23322774
- PLA2G4A: IAGP from ClinVar PMID:25741868
- GRB7 (growth factor receptor bound protein 7): treatment, HDA PMID:22294722
- MIR20A: HEP PMID:23322774
- KBTBD13 (kelch repeat and BTB domain containing 13): IAGP from ClinVar PMID:25741868
- PTEN: IAGP from ClinVar PMID:10866302; IAGP from ClinVar PMID:16199547; IAGP from ClinVar PMID:21473780 | exacerbates, IEP PMID:27661110
- CARD14 (caspase recruitment domain family member 14): IAGP from ClinVar PMID:25741868
- GOLGA8O: IAGP from ClinVar PMID:22561515
- MIR130A: HEP PMID:23322774
- PTPRZ1: HDA PMID:23096495
- DPYD: IAGP from ClinVar PMID:10071185; ISO PMID:23197286
- RUNX3: HEP PMID:25925209
- TRPV3: IAGP PMID:20042636
- MSH6: IAGP from ClinVar PMID:10537275; IAGP from ClinVar PMID:18269114
- MAP4K4 (mitogen-activated protein kinase kinase kinase kinase 4): IEP PMID:25602366; IEP PMID:29138007 | exacerbates, HEP PMID:20077526; IEP PMID:27882171
- SPTBN2: IAGP from ClinVar PMID:25741868
- DSN1: disease progression, IEP PMID:27329586
- IRS4: IEP PMID:29353348 | disease progression, IEP PMID:29185229; IEP PMID:30410539
- PIK3CB: ameliorates, IEP PMID:30789971
- LOC130009266: IAGP from ClinVar PMID:24033266
- LAMA5: IAGP from ClinVar PMID:25741868
- KRAS: IAGP from ClinVar PMID:11668624; IAGP from ClinVar PMID:15696205; IAGP from ClinVar PMID:20147967 | disease progression, IAGP PMID:22971512
- FGFR3: IAGP from ClinVar; IAGP from OMIM; IAGP from ClinVar PMID:10; 13 more
- MIR15B: HEP PMID:23322774
- MYH7 (myosin heavy chain 7): IAGP from ClinVar PMID:24033266
- MIR423: HEP PMID:23322774
- C11orf65: IAGP from ClinVar; IAGP from ClinVar PMID:10330348
- GPX4 (glutathione peroxidase 4): susceptibility, IAGP PMID:20378690
- ESR2: susceptibility, IAGP PMID:21884200
- MIR376C: HEP PMID:23322774
- SPOP: HEP PMID:30171794 | exacerbates, IDA PMID:28032859; IEP PMID:26022775
- GAD1: severity, IEP PMID:26549033
- MIR93 (microRNA 93): HEP PMID:23322774
- GPX2: disease progression, IEP PMID:18479189
- TNFAIP3: severity, IAGP PMID:22843550
- OSBP: IEP PMID:21999571
- RNF43: IAGP PMID:25344691; IGI PMID:27661107; ISO PMID:29021137 | ameliorates, IAGP PMID:31140864 | exacerbates, IAGP PMID:29756208; IAGP PMID:33230914 | onset, IAGP PMID:33194656 | treatment, IMP PMID:22202234; IMP PMID:22977472; IMP PMID:23267878; 1 more
- GOLGA8B (golgin A8 family member B): IAGP from ClinVar PMID:28492532
- SRC (SRC proto-oncogene, non-receptor tyrosine kinase): IAGP from OMIM
- IFT54 (intraflagellar transport 54): IAGP from ClinVar PMID:28492532
- AFG2A: IAGP from ClinVar PMID:25741868
- MIR34A (microRNA 34a): HEP PMID:23322774
- CLTCL1: IAGP from ClinVar PMID:22511880
- CEP164 (centrosomal protein 164): IAGP from ClinVar PMID:25741868
- ADAM28 (ADAM metallopeptidase domain 28): IEP PMID:27661126 | severity, IEP PMID:31565100
- NLRP1 (NLR family pyrin domain containing 1): IAGP from ClinVar PMID:25741868
- TAF15: IAGP from ClinVar PMID:25741868
- ARL13B: IAGP from ClinVar PMID:25741868
- VPS13C: IAGP from ClinVar PMID:25741868
- RYR3: IAGP from ClinVar PMID:22561515
- EEF1E1: IEP PMID:21789020
- PIK3CD: IDA PMID:25366420
- HTRA1: IEP PMID:28586045 | exacerbates, IEP PMID:32486357
- RNASEH1: IAGP from ClinVar PMID:25741868
- SNAI1: treatment, IEP PMID:32682784
- AFF4: disease progression, IEP PMID:35223479
- FBN2 (fibrillin 2): IAGP from ClinVar PMID:18414213
- VEGFA: IEP PMID:21839130 | ameliorates, IEP PMID:30789971
- HPS5: IAGP from ClinVar PMID:25741868
- SEC63: IAGP from ClinVar PMID:25741868
- CYP24A1 (cytochrome P450 family 24 subfamily A member 1): IEP PMID:23463632; IEP PMID:24213465; IEP PMID:26997443; 1 more | disease progression, IEP PMID:26260259 | severity, IAGP PMID:28821819 | sexual dimorphism, IEP PMID:20398751 | susceptibility, IAGP PMID:24562971; IAGP PMID:31802707; IAGP PMID:33504116
- PACS1: IAGP from ClinVar PMID:25741868
- AXIN2: IAGP from ClinVar; IAGP from OMIM; IAGP from ClinVar PMID:15042511; 6 more | disease progression, IAGP PMID:31632692 | treatment, IMP PMID:29534875
- DOCK2: IAGP from ClinVar PMID:25741868
- MAPK14: exacerbates, ISO PMID:22828150
- ITGA7: IAGP from ClinVar PMID:24033266
- PHKG2: IAGP from ClinVar PMID:28492532
- SETBP1: IAGP from ClinVar PMID:18414213
- PTPRM: HDA PMID:23096495
- XDH: IAGP from ClinVar PMID:25741868
- TCOF1: IAGP from ClinVar PMID:25741868
- YAP1: treatment, IEP PMID:32682784
- ITSN2: IAGP from ClinVar PMID:28492532
- GSN: IAGP from ClinVar PMID:25741868
- TGM6 (transglutaminase 6): IAGP from ClinVar PMID:25741868
- UNG: IAGP from ClinVar PMID:12958596
- BTK: disease progression, IEP PMID:31518438 | exacerbates, IEP PMID:31238520
- COL4A2: IAGP from ClinVar PMID:25741868
- NPC1: IAGP from ClinVar PMID:25741868
- KIF2C: disease progression, IEP PMID:18506187
- IFT74: IAGP from ClinVar PMID:28492532
- RAD52: onset, IAGP PMID:29245274 | susceptibility, IAGP PMID:26735576
- PTPN13: susceptibility, IAGP PMID:19672627
- PDGFRL: IAGP from ClinVar; IAGP from OMIM
- TBX3: disease progression, IEP PMID:25628943
- PRKRA: IAGP from ClinVar PMID:25741868
- TGFBR1: IAGP PMID:24880985
- MIR106B: HEP PMID:23322774
- MMP2 (matrix metallopeptidase 2): IEP PMID:30789971
- ABL1: ameliorates, IMP PMID:32850446 | disease progression, IEP PMID:32850446
- FAT1 (FAT atypical cadherin 1): sexual dimorphism, IAGP PMID:33106877
- MLH3: IAGP from ClinVar; IAGP from ClinVar PMID:25741868; IAGP from ClinVar PMID:28492532 | sexual dimorphism, IAGP PMID:29516665 | susceptibility, IAGP from OMIM
- FANCB: IAGP from ClinVar PMID:28492532
- MIR342: IEP PMID:23758639
- ISLR2: IAGP from ClinVar PMID:28492532
- HFE: susceptibility, IAGP PMID:10383894
- PHOX2B: IDA PMID:22552777
- FGFR4: HEP PMID:24503538
- LCT: IAGP from ClinVar PMID:25741868
- ARPIN: IAGP from ClinVar PMID:28492532
- PTGS1: IAGP from ClinVar PMID:25741868
- JUNB: HEP PMID:33299340
- MIR483: IEP PMID:23758639
- HNF1A: IEP PMID:27433921 | treatment, IAGP PMID:29066969
- MSH2: IAGP from ClinVar; IAGP from ClinVar PMID:11208710; IAGP PMID:14735197; 5 more
- NDUFV3: IAGP from ClinVar PMID:24033266
- MIR335: HEP PMID:23322774
- SPARC: IAGP from ClinVar PMID:25741868
- RUNX2 (RUNX family transcription factor 2): HEP PMID:25925209
- UBL7: IAGP from ClinVar PMID:28492532
- FIG4: IAGP from ClinVar PMID:25741868
- WHRN: IAGP from ClinVar PMID:24033266
- FLCN (folliculin): IAGP from OMIM; IAGP from ClinVar PMID:12204536; IAGP from ClinVar PMID:15852235; 7 more
- NFE2L2: IAGP from ClinVar PMID:29018201 | treatment, ISO PMID:22859375
- PRDM1 (PR/SET domain 1): IEP PMID:32393998
- MIR200A: HEP PMID:23322774
- CHEK2: IAGP from ClinVar PMID:10617473; IAGP from ClinVar PMID:11719428; IAGP from ClinVar PMID:12454775; 8 more | susceptibility, IAGP PMID:17145815
- NTRK3 (neurotrophic receptor tyrosine kinase 3): IDA PMID:28105243 | disease progression, IDA PMID:33593392
- SPATA16: IAGP from ClinVar PMID:25741868
- DMD (dystrophin): IAGP from ClinVar; IAGP from ClinVar PMID:14695533
- COG5: IAGP from ClinVar PMID:25741868
- AURKA: IAGP from ClinVar PMID:25741868 | susceptibility, IAGP from OMIM
- MIR221: IEP PMID:23322774; IEP PMID:24931456
- LIG4: IDA PMID:24282031
- BAMBI: disease progression, IEP PMID:18756595
- NRAS: IAGP from OMIM; IAGP from ClinVar PMID:10598665; IAGP from ClinVar PMID:10821536; 6 more
- F7: IMP PMID:19062044
- KL (klotho): IAGP from ClinVar PMID:25741868
- ARID2: IAGP from ClinVar | exacerbates, IMP PMID:33262464
- MIR128-2: HEP PMID:23322774
- MIR143: IEP PMID:31245295
- INSL3: IAGP from ClinVar PMID:25741868
- MIR23B: IEP PMID:23758639
- MIR331: HEP PMID:23322774
- SMAD4: IAGP from ClinVar; IAGP from ClinVar PMID:10764709; IAGP from ClinVar PMID:11265759; 2 more
- TREM2: IAGP from ClinVar PMID:25741868
- IRF6: IAGP from ClinVar PMID:19449419
- STAT1: IAGP from ClinVar PMID:28492532
- CTPS1: IAGP from ClinVar PMID:28492532
- PTPRJ: IAGP from ClinVar; IAGP from OMIM | susceptibility, IAGP PMID:19672627
- CTNNB1: IAGP from ClinVar; IAGP from OMIM; IAGP from ClinVar PMID:12466115; 3 more | disease progression, ISO PMID:17893236 | treatment, IEP PMID:32682784
- SETD2: IAGP PMID:24925220; IEP PMID:26069251 | exacerbates, ISO PMID:28825595
- PNPLA8: IAGP from ClinVar PMID:25741868
- MIR597: IEP PMID:31245295
- CDKN1B: IAGP from ClinVar PMID:25741868
- IL6: IAGP PMID:28349833
- NRXN2: IAGP from ClinVar PMID:25741868
- COL9A3: IAGP from ClinVar PMID:25741868
- DAB2IP: disease progression, IEP PMID:26564738; IEP PMID:31081086; ISO PMID:26564738 | treatment, IEP PMID:30974224
- PIGG: IAGP from ClinVar PMID:28492532
- CTPS2: resistance, IEP PMID:21378502
- MIR148B: HEP PMID:23322774
- MIR145: IEP PMID:19242066 | sexual dimorphism, IEP PMID:29552756
- CUX1: exacerbates, HEP PMID:33014778
- GNPAT: IAGP from ClinVar PMID:25741868
- NDC80: IEP PMID:19878654
- TSEN54: IAGP from ClinVar PMID:25741868
- MYH7B: IAGP from ClinVar PMID:25741868
- EEF2: IEP PMID:24589652
- AMER1: IAGP from ClinVar; IAGP PMID:26071483; IAGP from ClinVar PMID:28492532; 1 more | onset, IAGP PMID:31243121
- PTPRT: HDA PMID:23096495 | treatment, IAGP PMID:30200630
- NUF2: IEP PMID:19878654 | disease progression, IEP PMID:24247253
- POLD1: IAGP from ClinVar; IAGP from ClinVar PMID:23263490; IAGP from ClinVar PMID:25741868; 2 more
- MIR210: HEP PMID:23322774
- BAX: IAGP from ClinVar; IAGP from OMIM; IAGP from ClinVar PMID:10984511
- RHOA: IEP PMID:17597401
- SERPINA7: IAGP from ClinVar PMID:25741868
- ANXA2: IAGP from ClinVar PMID:28492532
- HIF1A: ameliorates, IEP PMID:30789971
- GLI1: IEP PMID:22901214
- ALDH18A1: IAGP from ClinVar PMID:25741868
- L1CAM: severity, IEP PMID:17873897
- MTTP: IAGP from ClinVar PMID:25741868
- MIR151A: HEP PMID:23322774
- MIR200C: treatment, IEP PMID:25205654
- LRP5 (LDL receptor related protein 5): IAGP from ClinVar PMID:15024691
- POT1: IAGP PMID:27459707; IAGP PMID:32586834 | disease progression, IEP PMID:25194444
- APOC3: disease progression, IEP PMID:31502404
- ARID1A: IAGP from ClinVar | disease progression, IEP PMID:25561809 | exacerbates, IEP PMID:31263894
- KATNIP: IAGP from ClinVar PMID:25741868
- POLE: IAGP from ClinVar; IAGP from OMIM; IAGP from ClinVar PMID:14760276; 20 more | disease progression, HEP PMID:32567205 | exacerbates, IAGP PMID:25124163 | onset, IAGP PMID:27244218 | severity, IAGP PMID:32859741 | sexual dimorphism, IAGP PMID:27612425; IAGP PMID:29120461
